Organism: Mus musculus
Source: TFLink, small- and large-scale evidence (part 2 of 4)

Targets, continued:
Muc2, Mrpl17, Eloc, Greb1l, Gjc1, Kcnj2, Plppr2, Ppa2, Gm20696, Nudt13, Cdk9, Itgb5, Camsap1, Slc23a2, Katnal1, Fez2, Acss1, Wdr62, Myo5b, Dnajb14, Golph3l, Lrrc51, Pwwp2a, Gys1, Ndufa10,
Trmt44, Cyp51, Ndufaf6, Fkbp11, Orai3, Mtrr, Terf2ip, Rab7b, C1qtnf2, Smagp, Fig4, Slc39a9, Tmco4, Vwf, Mob1b, Traj31, Stradb, Dnajc1, Mrpl12, Zmpste24, Gm21411, Mki67, Zmym1, Rai2, Psma1,
Ptprc, Kazald1, Ttc12, Igtp, Esr2, Depp1, Cd99l2, Ldlrad3, Csf2rb, Mtmr4, Errfi1, Hars2, Rprd2, Znhit3, Bag4, Supt4a, Psat1, Ddit4l, Stk33, Lsm2, Slc9a7, Ofd1, Prc1, Eif1b, Arl4d,
Cdh1, Sub1, Ate1, Gadd45a, Rassf4, Ahcyl2, Oas3, Ankrd54, Rasa3, Itsn1, Ric8a, Vps52, Osbpl9, Pigv, Zfp790, Rin3, Myo1c, Igfals, Pwp1, Lmo2, Sntb1, Ogn, Zfp438, Coasy, Mrps12,
Asb11, Syap1, Zmynd19, Zfp971, Mnat1, Zscan21, Cit, Fgfr2, Acbd3, Mlh1, Acadvl, F8, Hsd17b4, Mrps6, Hspa14, Top1mt, Mrpl2, H2-DMb2, Slc30a5, Eapp, Coxfa4, Cblc, Cyb5a, Btbd9, Ifi35,
Plcg1, Myo10, Aatk, Adrm1, Glmn, Trp53inp2, Bccip, Raver1, Tmc6, Tnnt1, Surf2, Adi1, Gskip, Zfp58, Zeb1, Zfp787, Actr3, Dynlt3, H2ac4, Cdca7, Chchd4, Ccl6, Rcor2, Bud31, Osr2,
Tcaf2, Cdc42ep3, Dcun1d5, Pitpnm1, Wbp2, Smg5, Avl9, Spag9, Snx9, Txnl4a, Vtn, Mtmr7, Fau, Mtus1, Ubap1, Ttc21b, Crtc2, Pip4k2a, Adcyap1r1, Stk36, Svep1, Cpsf3, Gda, Mgat1, Zfp655,
Exosc1, Prune2, Taf1c, Loxl1, Rxylt1, Grk4, Kif7, Snx5, Dap3, Abca2, Pak6, Mul1, Tmem240, Arc, Mtx1, Emc4, Sp2, Paqr3, Tfcp2l1, Igfn1, Pde8a, Cab39l, Sema6b, Pef1, Bmp4,
Irgq, Rpgrip1l, Rps5, Fam222a, Mcrs1, Stx8, Thap4, Cfap251, Prps2, Pus1, Ttc14, Ppic, Zbtb41, Tlr8, Gemin8, Calu, Igf2r, Rnf135, Eif3h, Hectd1, Lrriq3, Ifi207, Ubr7, Them4, Hint2,
Ptprn2, Rcbtb1, Zfp277, Haghl, Ctsb, Lrrc24, Dnajb2, Tmem91, Cyb561d2, Msrb2, Mzt2, Negr1, Tsc22d2, Aloxe3, Abi3, Phf19, Ndufv2, Cxcl10, Fam168b, Gpn3, Ccdc117, Higd1a, Nfyb, Cnot1, Atp5f1d,
Dnah6, Chchd7, Ccdc97, Drc2, Plscr1, Thy1, Etfbkmt, Cxxc4, Klhl4, Zbtb26, Sp7, Ppm1h, Rtn3, Mtg1, Adss2, Rhod, Hcn3, Zfp664, Slc5a6, Socs5, Cryz, Ak8, Fam32a, Kctd17, Slco4a1,
Zfp64, Gpr173, Dnlz, Pald1, Bhlhe40, Amigo3, Rasgrf2, Ercc6, Prdm4, Chd9, 2010109A12Rik, Clcf1, Pacsin1, Cnot8, Pkp2, Irak4, Nol10, Smdt1, Selenof, Kank2, Ahcyl1, Tiam1, Cdc42, Prdx5, Ascl5,
Rfc3, Shc4, Cth, Fam78a, Pik3r6, Inpp4b, Fastkd2, Zfp157, Slc27a6, Aasdhppt, Hsf1, Chac2, Havcr2, Septin10, Faf1, Sanbr, Fndc4, Dab2ip, Frs2, Ccdc181, Slc7a2, Gmip, Vps36, Acot11, Hagh,
Tesc, Vrtn, Stk3, Tfcp2, Rpl12, Apc2, Tnfrsf22, Zbtb9, Ubr1, Nmi, Sez6l2, Jpt2, Rpl34, Cct4, Lrrc14b, Slc25a14, Spa17, Lst1, Suv39h2, Dock5, Adck1, Meig1, Rpl30, Hdlbp, Cpm,
St3gal4, Tmem161b, Zfp148, Hgh1, Itprid2, Cnn3, Arl6ip5, Slc22a7, Spin4, Rims4, Ube2z, Mcts1, Rbm4b, Abca5, Gbp8, Rsrp1, Rnf169, Adgrl2, Map3k5, Abca14, Rabggta, Armcx2, Frmd5, Tusc2, Ing3,
Rnf115, Pak4, Ccnyl1, Tars3, Ttc9c, Gbe1, Isg15, Zfp791, Zfp81, Slco4c1, Kcnip3, Uchl1, Bst2, Atp6v1f, Vps25, Ehd1, Frat2, Spring1, Tcap, Rarg, Ankrd11, Erlin1, Srsf2, Mllt10, Srcap,
Vps51, Mrps35, Prap1, Arl8b, Bloc1s6, Safb2, Rhoj, Agfg2, Psd3, Zbed4, Trnt1, Coprs, Pdp1, Pask, Lrrc8a, S100a6, Tnk1, Usp18, Slc25a26, Amotl2, Cimip2b, Pdik1l, Map2k2, Rnf187, Dennd4b,
Pdcd2, Cebpg, Gm2a, Dido1, Adam17, Fkbp14, Nudt21, Gstz1, Snapc5, Hdac11, Zrsr2-ps1, Fnip2, Lcn2, Pikfyve, Eif3g, Socs7, Zfp712, Dock7, Zhx1, Rbms3, Tmie, Cavin2, Srr, Smim14, Samsn1,
Csnk2a2, Per2, Fbln7, Shfl, Coro1a, Dmxl1, Rrp9, Msantd2, Ids, Rce1, Zranb1, B3galt1, Gne, Zfp763, Acad8, Dhdh, Bmi1, Coq3, Med30, Kdr, Clint1, Dynlt2b, Eid2, F13a1, Tm9sf5,
Cant1, Il16, Nrgn, Ccdc40, Cand2, Hnrnpl, Atp23, Col11a2, Arfip1, Asb2, Scaf1, Eepd1, Mdm2, Jmjd1c, Hlcs, Themis2, Glis1, Aif1l, Pigp, Aida, Nfat5, Ifi205, Pusl1, Tpp1, Slc41a2,
Tbcc, Mrpl55, Iffo2, Sra1, Cip2a, Clp1, Sdr39u1, Ccl9, Meltf, Pcdhga7, Adamtsl4, Gas2l3, Med22, Gpbp1l1, Trappc3, Nfatc2, Chchd6, Tpm2, Lhfpl7, Stau2, Tmed4, Cox4i1, Fbh1, Dus1l, Dnajb12,
Cwc25, Tmub1, Dock6, Plk4, Gclc, Apela, Taf10, Akt2, Tmem101, Bad, Chst11, Mroh7, Gm10722, Rhou, Tmem203, Tbx5, Srebf1, Stxbp6, Gyg1, Zbtb46, Btaf1, Slc25a4, B3gnt2, Taldo1, Gmppa,
Fez1, Agbl1, Mtus2, Micu2, Parn, Chpf2, Rabl3, Cfap52, Zc3h3, Myef2, Uckl1, Lsm7, Tbxas1, Ppp4r4, Sox12, Chkb, Pla2g12a, Tlr6, Dock9, Sil1, Drd5, Entpd8, Col1a1, Akap8l, Slc16a2,
Gm5617, Lmtk3, Zpr1, Bola2, C1ql1, Ssr1, Synpo2, Ahdc1, Ptgr3, Prdm5, Ccdc92b, Spdya, Ptgr2, Ybx1, G3bp1, Ppid, Hipk3, Med6, Ilf3, Ms4a7, Atg4a, Camk2n1, Garin1a, Pcgf2, Mms19,
Cbfb, Peli1, Ccdc28b, Tmem177, Tspan4, Mypn, Gtpbp1, Ldhd, Pde1c, Extl3, Slc25a38, Arhgef6, Sowahc, Kdsr, Gusb, Plekhm1, Lrrc47, Bahcc1, Nr4a3, Ulk1, Zfp69, Atxn2, Knop1, Rbm43, Nsfl1c,
Ctnnbip1, Thumpd1, Ncoa1, Aktip, Pstpip1, Snx15, Mtfp1, 2310033P09Rik, Spata2l, Jph3, Phf21a, Fam221b, Cep95, Hspd1, Cnpy1, Slc1a5, Slc25a17, Des, Apcdd1, Kif26a, Npr1, Hnrnpul1, Lzic, Cluh, Slc39a7,
Esyt2, Srrm2, Banf1, Myl9, Zdhhc6, Rbm24, Fmod, Ccsap, Cimip5, Mbtd1, Serp1, Ppp1r3b, Tsen34, Chrnb2, Babam2, Tuba1c, Mblac1, Pstpip2, Tgif1, Rab34, Cep350, Tcn2, Rufy1, Farp1, Agmo,
Grcc10, C1qbp, Letm1, Eipr1, D8Ertd738e, Lpcat1, Haus6, Rapgef3, Myc, Trim68, Egfl7, Clptm1l, Mrpl20, Cox20, Tmem98, Icam1, Ankrd1, Rdh13, Prelid3b, Nabp1, Mbd6, Ccdc116, Slc25a35, Bcar1, Sall4,
Xpr1, Mgrn1, Cyth1, Slco2a1, Gprc5c, Pla2g2a, Ugt1a6a, Ykt6, Ppp3cb, Lrrc46, Abra, Pacrgl, Aanat, Nfic, Slc35f6, Dlgap3, Slc20a2, Pbx2, Eno4, Shmt2, Carm1, Glrx5, Glrx2, Txnl1, Prdm1,
Zfpm2, Kif3b, Fcf1, Sh3bp5, Tmem64, Amy1, Rfx2, Sgms1, Cnep1r1, Kif20b, Skp1, Tex9, Ttc17, Kbtbd2, Taco1, Atp6v0c, Angel2, Sp100, Bmyc, Eef1akmt3, Tesmin, Zfp719, Gm20422, Wdfy4, Pias3,
Trp53i11, Zfp972, Katnip, Slc25a31, Lrrc40, Tmem82, Cdx1, Rai1, Socs4, Decr1, Nup42, Ccdc32, Rdh8, Timm13, H2bc27, Timm17b, Smad6, Unc13b, Fancl, Pacc1, Engase, Tnni2, Rgl2, Zfp868, Slc19a2,
Dnah7b, Mindy2, Adgra1, Lif, Nek3, Khdrbs1, Pfdn5, Pskh1, Rell2, Garin5a, Sprtn, Ccdc9, Mgat4a, Impa2, Zc2hc1a, Myh11, Nmt2, Mafa, Dpysl5, Jkamp, Col6a1, Lamb1, A630095N17Rik, Zfp770, Ywhab,
Whamm, Arf6, Lefty1, Ptges3, Vma12, Slc1a7, Hoxa4, Senp8, Dph3, Evc2, Uqcrc2, Cox7c, Bmx, Tor1b, Syt13, Dpy19l1, Psmd11, Simc1, Cab39, Zdhhc5, Ggct, Epn3, Cc2d2a, Angptl2, Nprl3,
Prkg1, Pate2, Gm21985, Foxf1, Fbxo31, Capn10, Vcam1, Uchl3, Ice1, Eef1b2, Zmat5, E2f1, Glo1, Cep72, Rpgr, Lrrc4, Spag6, Vps50, Ice2, Pafah1b1, Ndufs6, Slc2a5, Ncf1, Pfn1, Zdhhc8,
Erg28, Commd10, Fbxo15, Tbc1d4, Crebl2, Ppp2r5a, Adamts12, Fkbp4, Proca1, Nelfe, Pabir1, A630001G21Rik, Osbpl6, Higd2a, Ddx20, Adora2b, Ctf1, Sugp1, Eif2b4, Zfp369, Chmp2b, Wdr47, Imp4, Tmem176a, Tomm20,
Ephx4, Acadl, Akr1e1, Tmem80, Ptgds, Pfdn2, Uhrf2, Rbm38, Wdr75, Ppox, Rab11fip5, Hsd17b12, Slc16a9, Efhd2, Nifk, Gpam, Iqgap2, Cdc37, Wiz, Uba7, Nit2, Cd33, Ascc3, Gnai1, Nuak2,
Tbx20, Fsd1, Adck2, Cacul1, Mapre1, Hspa1l, Hexd, Ankrd27, Usp4, Gch1, D5Ertd579e, Adam5, Ramac, Zkscan3, Akip1, Paxip1, Ipo8, Xrn1, Hdgfl3, Gpr3, Atp2a3, Huwe1, Pard6a, Ezh1, Kat2a,
Ifitm5, Zfp938, Pcdhga11, Armcx5, Chaf1b, Kdm4d, Wfdc1, Nt5e, Serinc4, Adam10, Dnajc19, Exoc7, Slc24a2, Pcbd2, 3100002H09Rik, Rbm48, Tnfrsf11a, Apoh, Pcbp1, Bdkrb2, Cyb5rl, Astn2, Entr1, Banp, Slx4ip,
Zfand4, Vgf, Slc18a1, Utp15, Polb, Kcna4, Ror1, Aox1, Mettl18, Htra2, Dach1, Slfn8, Mocs1, Gpr27, Slc1a3, Slc26a8, Hspb2, Madd, Zfp7, Zfp821, Mtfr2, Fhip2a, Ndufb8, Ppargc1b, Prickle2,
Gm826, Tmem205, Dhps, Slc12a6, Dmwd, Acp5, Tmem256, Ppp4r1, Foxo3, Cds1, Mrpl38, Arl6, Reep6, Oxct1, Rpl9, Ankrd16, Ripply1, Oas1b, Espn, Spop, U2surp, Epas1, Cklf, Timm10, Gtf2e2,
Slc7a1, Spata24, Ube2n, Trmt13, Zfp831, C1ql4, Tcirg1, Cramp1, Pqbp1, Dlg5, 1810010H24Rik, Pla2g5, A730061H03Rik, Commd2, Rgcc, Rps19, Tmed2, Trafd1, Tufm, Ifnar1, Fitm2, Tmsb4x, Col27a1, Romo1, Zkscan8,
Fah, Rragd, 6030452D12Rik, Acer1, Cyba, Sec62, Wrn, Phyhipl, Sntg2, Spag5, Bloc1s4, Snap91, Lpin3, Rab36, Glra3, Mpzl1, Vax2, Ndufs7, Kif20a, Ciao1, Tbc1d16, Bin3, Bak1, Baiap2, Barhl1,
Ndufaf7, Slc25a43, Copg1, B3glct, Midn, Unc5a, Snx13, Kcnab1, Hoxa7, Hmx1, Zfp874b, Arhgap39, Abca4, Pnn, Gm43302, Gng3, Mettl5, Ptms, Lhx2, Melk, Ccdc12, Acacb, Matn2, Pwwp3b, Myo19,
Usp5, Churc1, Pla2r1, Nod1, Golga7, P2ry1, Mrpl35, Epb41l3, Kcnk9, Golm2, Bag3, Rab8b, Cdk13, Rnf11, Aptx, Gadd45g, Pdlim5, Pbx1, Wdr82, Vps26b, Snx7, Dclre1c, Dnm1l, Cnot12, Acvr1b,
Acsl3, Angel1, Dlec1, Timeless, Asf1a, Spry2, Erich1, Prkcz, Cdan1, Sesn2, Pih1d1, Cxcr4, Stx11, Cinp, Rp2, Osbpl7, Tax1bp3, Top3b, Cbx6, Cst3, Ccdc38, Khdrbs3, Nup188, Actn3, Stx7,
Glmp, Slc35b2, Tpx2, Zfp282, Fscn1, Nek1, Dhrs3, Hk1, Rpa1, Zrsr2, Galnt17, Mapk4, H4c1, Ccdc137, Taf12, Gpd1l, Arl4c, Eln, Wdhd1, Atl3, Zmat4, Cog6, Atraid, Ptpdc1, Zfp420,
Ccdc69, Spc24, Mad2l1bp, Hsph1, Zfp932, Gemin7, Rps25, Vps28, Otulin, Naa60, Vim, Prrg4, Dnajb4, Uqcrq, Spg7, Cetn2, Ano10, Ccdc59, Eif3c, Pcdhga3, Tmem263, Clspn, Tmcc1, Vcpkmt, Narf,
Cdca7l, Anln, Arid1a, Marveld2, Rhpn2, Gas2l1, Pde9a, Irf3, Faap100, D16Ertd472e, Robo3, Ist1, Akirin2, Utp3, Smco1, Rell1, C1qtnf1, Bst1, Nppa, Peak1, Pygm, Btg2, Tmem132a, Gm3646, Dusp5,
Myo15a, Pcf11, Natd1, Wipi2, Bcl2a1b, Usp24, Dcaf5, Zmat3, Rsf1, B230217C12Rik, Cox16, Usp48, Ptpa, Brms1l, Cpap, Parg, Noct, Klhl29, Dhcr24, Brd7, Ap4e1, Ttll7, Ctcf, Krabd3, Cdk5rap2,
Cacna1d, Xpo1, Ipo4, Cacna1c, Megf9, Gm9903, Flnb, Aldh1l2, Mtmr3, Cldn4, Cntnap1, Atg2a, Catsper2, Ubald1, Cyp4f16, Tmx1, Pop1, Ogfrl1, Strada, Rars2, Lyve1, Nrxn3, Nolc1, Dchs1, Arhgap6,
Hltf, Nr2f6, Ssbp2, Ndufa5, Hspa5, Mrps15, Nfkbie, Lmbrd2, Akap12, Zfp119a, Sdf4, Mov10, Ttbk2, Tjap1, Zscan20, Eif4g3, Mylip, Ocel1, Arid5a, Fbn2, Tuba8, Ext1, Rbfox1, Mtf2, Ghdc,
Spg11, Ucp2, Coq8b, Dnaaf5, Pcdh10, Itgb1, Cog1, Carf, B3gnt9, 9030612E09Rik, Ak3, Snu13, Rabac1, Insc, Caprin1, Pdhb, Dld, Irs2, Aph1b, Nt5dc1, Pik3ap1, Rdh5, Timp1, Hacl1, Hook3,
Crcp, Gm20458, Med29, Per1, Tsr3, Gabarapl2, Lars1, Dnai3, Emc3, Arih2, Tma16, Rspry1, Tedc2, Rybp, Ggh, Ube2q1, Ccdc127, Kctd3, Lcp2, Gnptg, Bbs4, Pdzd4, Mrpl11, Rgs9bp, Larp7,
Ppp2r2d, Cradd, Ube2e3, Rasd1, Gstm4, Slc25a33, Ptpre, Shroom1, Zfp551, Snapc3, Trib3, Nherf1, Rrp8, Yeats4, S100a2, Trim3, Tafa3, Ntpcr, Ogg1, Tenm3, Skap2, Tnfrsf1b, Paf1, Pknox1, B2m,
Zfp512b, Asap2, Rnf144a, Kctd12b, Tmem234, Cchcr1, Cytip, Naa50, Gpr68, Lysmd4, Serinc5, Tyw5, Gm19426, Zfp105, Tprg1l, Kifc2, Lcp1, Cd34, Sla, Atp5f1c, Mcc, Slf1, Cdnf, Tagln2, Enpep,
Foxf2, Dicer1, Ncoa5, Dtna, Ercc4, Grk6, Trim11, Acaca, Vps37d, Nkapl, Rbm47, Polrmt, Ripk2, Scp2, Pde6d, Eny2, Efcab7, Hdac6, Cyb5d2, Zcchc17, Vps16, Gabbr2, Lamtor2, Camta1, Mapk8ip3,
Wdr83, Tmem127, Gtf2h4, Zzz3, Dusp28, Csgalnact1, Lrig1, Nol4l, Tmem9, Nprl2, Zbtb10, Bmp8a, Ccdc14, Trit1, Mkks, Nbas, Azin2, Igfbp3, Zfp747, Mob4, Xirp2, Syp, Lrp2bp, Acss2, Agtrap,
Sv2a, Neurl1b, Eif1ad, Aff1, Twsg1, Pjvk, Actn4, Itih5, Zc3hav1l, Crkl, Ttc7, Vash2, Wee1, Entrep3, Ntan1, Cd52, Pcdhgc3, Slbp, Unc119b, Psmc6, Lmln, Zbtb43, Meox2, Gm11992, Nup205,
Tmem86a, Cgref1, Psma3, Rpap1, Arl3, Rab3gap1, Spdl1, Xntrpc, Polr2j, Bet1l, Map1a, Ctdspl, B930094E09Rik, Man2b1, Lrp12, Dydc1, Tigd3, Camk1, Mrpl4, Rc3h2, Aph1a, Nsmf, Tlcd1, Clec4g, Kmt2d,
Dnajc18, Kif18a, Zfp213, Trim16, Irag1, Foxo1, Tnfsf14, Tbc1d24, Gtpbp2, Bsdc1, Ints12, Clasp2, Cavin1, Trim24, Fcgrt, Atg4b, Psmc4, Cxcl2, Pir, Lyrm9, Prm3, Dnmt3a, Mtss2, Fut2b, Dad1,
Rxrg, Htatip2, Cd48, Rnf26, A530084C06Rik, Fcgr3, Flt3, Zswim4, Rbm41, Nfasc, Fam131a, Asb10, Erbin, Rasgrp2, Ppfibp2, Srgap1, Slc68a2, Cblb, Polr1a, Iah1, Kcnj15, Ifi30, Agk, Cwc22, Grsf1,
Rhbg, Mtcp1, Ikzf5, H3c1, Alg10, Zfp341, Rlim, Lrrk2, Rnf14, Cacng3, Fstl1, Myh9, Dnajc11, Mrps14, Arf1, Srpra, Rexo2, Ctns, Ube2f, Gng4, Coq10a, Slc25a45, Rasa4, Psme4, Arrdc4,
G0s2, Gm10644, Sbspon, Hspa9, Srd5a3, Sf3a3, Rab40c, Syne3, Prkn, Enho, Ppt1, Pcdh18, Airim, Mipol1, Dbp, Zbtb20, Tcf25, Gmeb2, Epn2, Ndor1, Rsph3a, Nsa2, Tmt1a, Myo7a, P2ry2,
Kpna1, Miga2, Zfp536, Tmem132e, Zfp959, Septin2, L3mbtl2, Gm29394, Rrm2, Polr3k, Syt1, Castor1, Ints4, Eif4e2, Cep131, Prkcsh, Nop14, Ap1s1, Wapl, Ociad1, Cutc, Zfp513, Drc8, Dusp16, Rcor3,
B230307C23Rik, Pnpla3, Ccdc33, Scrn3, Zfp57, Map1b, Fam161b, Gm43738, Strn3, Lurap1, Prss33, Lgr4, Art3, Rsu1, Ppp1r2, Ergic3, Fst, Mavs, Ino80e, Tmem258, R3hcc1, Gbp4, Gata3, Shisa4, Trmu,
Arpc5, Ramp1, Nf1, Mtco2, Slc16a3, Agps, Il10rb, Zbtb7a, Dok3, Rcan2, Prr11, Mtor, Gm26965, Tmem117, Tiam2, Gpx7, Rab5c, Septin4, Zfp568, Tgfa, Slirp, B3gat3, Spns2, Osr1, Polr1h,
Ctbs, Ypel2, Slc60a2b, Atf6b, Papola, Fos, Aph1c, Tgfbi, Gm20521, Aifm2, Dpcd, Tec, Cwf19l1, Bend5, Qrich1, Tpp2, Lhfpl6, Coro1b, Dnaaf10, Bap1, Slc7a10, Dpy19l3, Tmem79, Rnf13, C1qtnf5,
Whrn, Gabrd, Ptpn14, Gfod1, Plaat1, Fstl3, Lrrc61, Actr2, Oasl2, Bhlhb9, Thumpd3, Dusp13, Mapkbp1, Slc33a1, Tmem248, Tmed10, Spon2, Epc1, Cda, Dnajc25, Tbc1d32, Tmem267, Zfp667, Flywch2, Col1a2,
Akr1a1, Hdac4, Mtco1, Col9a3, Nol9, Ntm, Slit2, Trappc9, Pdgfd, Eef1akmt4, Rnf24, Psma8, Ccdc30, Fbxl14, Hsdl1, Zfp41, Cdh2, Gjb3, Washc4, Zer1, Cmc4, Pfkfb1, Vwa2, Frg1, Zfp617,
Cabp2, Hlx, Pgam5, Lmcd1, Prcp, Sf3b6, Pdzd9, Copz1, Mrpl18, Rps27a, F2r, Oxr1, Gbf1, Amotl1, Gpr162, Rpl8, Relt, Epn1, Lims1, Syngr2, Dis3, Zfp280c, Tbca, Cep78, Clpb,
Clmp, Myo1h, Il2rg, Eif4b, Cacng6, Gxylt1, Mrpl34, Rab30, Fasn, Podn, Bod1, Rmdn3, Klhdc3, Slc67a2, Hsd17b13, Ptcd3, Clu, Mib2, Chmp4c, Zdhhc7, Atat1, Ptov1, Crppa, Sumo2, Nek4,
Ccdc148, Apoe, Xrcc2, Dctn1, Tnc, Smpd4, Larp1b, Abcd4, Clca3a1, Hectd3, Gm3411, Tfb2m, Sema3b, Gna15, Gmeb1, Wdr45b, Mmp23, Gm3468, Mmp16, Catsperd, Slc40a1, Slc9a6, Mkrn3, Palld, Agbl2,
Herc6, Ripor3, Tacc3, Dele1, Ppt2, Tnnt2, Vcl, Epha4, Cenatac, Adipor1, Trpv1, Thsd1, Shc1, Mxd3, Enkur, Spaca9, Slc25a20, Nbn, Ap3s1, Capn6, Wdfy2, Klhl2, Parp10, Tex15, Ranbp3,
Iqsec2, Sos2, Rtl6, Gpr4, Prss51, Xpnpep1, Bud23, Yipf4, Kantr, Klhl10, Kbtbd7, Wdr35, Ubb, Mrtfa, Fam133b, Arhgap11a, Trim47, Bbs12, Mtmr10, Tcf21, Ino80b, Cdk18, Psma6, Snai3, Hist1h2ap,
Ecm1, Hdac1, Dars1, Chrd, Ak9, Dnaja3, Sys1, Tspan18, Pak2, Fbxo47, Eda2r, Pofut2, Arhgap29, Gm527, Atp9b, Polr3d, Cnnm4, Yap1, Txndc15, Smoc1, Hsp90b1, Timm17a, Topors, Chd4, Smtnl2,
Dclre1a, Slc37a4, Erp44, Trim32, Enpp3, Lyplal1, Trib2, Cnpy2, Txndc9, Zmynd11, Efl1, Spata6l, Zc3h15, A530016L24Rik, E2f8, Cry1, Cryl1, Fzd5, Tcf15, Pigl, Tnni3k, E130208F15Rik, Cx3cr1, Mtch2, Ctdsp1,
Tti1, Etfb, Man2a2, Hic2, Fads2, Hus1b, Utp23, Mtx3, Nr2c2, Msmo1, Exoc6, Dlgap5, Myo15b, Bclaf3, Slc22a5, Tef, Rad9b, Zfp112, Smad2, Acp4, Fkbp3, Sel1l, Cars2, Acp1, Glyr1,
Oxnad1, Cep70, Ppl, Prickle4, Hdac7, Lingo1, Mrps25, Rasa2, Cmas, Tex13b, Eps15, Fkbp8, Tcaf1, Ifi204, Slc29a2, Pld2, Emc1, Fiz1, Zfp395, Dhx16, Thsd7a, Disp3, Gpr18, Lamtor5, Lbhd1,
Atp1a1, Khsrp, Dnase1l1, Cytl1, Edn1, Rnf40, Scamp3, Rbm42, Rev1, Tbl1xr1, Tm6sf1, N4bp1, Igsf9, Cers5, Galnt7, Arl6ip1, Fam229b, Slco3a1, Tkt, Slc24a3, Calm2, Znrf1, Spire2, Mcam, Trp53,
Parva, Med21, Ctc1, Arih1, Mrtfb, Magt1, Ubxn7, Atosa, Klhdc7a, As3mt, Nrap, Cdyl, Rtp4, Mocs3, Mapk1ip1l, 2810408A11Rik, Trp53bp1, Gpsm1, Samhd1, Rnpep, Tshz1, Fam174c, Cdk5, Snap23, Dctn3,
Agpat2, Lrrc39, Actr1b, Wwc2, Synrg, Cog5, Lima1, Ctsl, Prpf8, Tlr7, Adnp, Elf2, Hdhd2, Ccdc188, Pik3cb, Apbb1ip, Disc1, Gtf2h3, Nudcd2, Brsk1, Spats1, Pank1, Nedd1, Il18bp, Trpm8,
Rps14, Actl6b, Smndc1, Racgap1, Ammecr1, Bcan, Kmt5b, Qpctl, Cct2, Msi2, Suz12, Pcgf1, Phf20, Vma22, Cenpe, Hspa12b, Ankib1, Aaas, Fbxo38, Insyn1, Nnt, Vps8, Edem3, Parp4, Klhl15,
Oga, Gm20503, Kcnh1, Zmiz2, Ccdc18, Csnk1g2, Prkar2a, Rnf4, Raph1, Odr4, Fmnl1, Stt3b, Slc7a6, Uso1, Tarbp2, Taf13, Igsf8, Zkscan4, Rftn1, Rab4a, Coro2a, Zfp1004, Rasip1, Tgfb1i1, Mfng,
Pxn, Kctd9, Gnao1, Clcn5, 4930558K02Rik, Zfp169, Kifc1, 2610008E11Rik, Cd9, Ubac1, Ddx19a, Tpst1, Lmo4, Abhd8, Rnaset2b, Cxcl12, Mrpl44, Pum2, Tspyl3, Saxo6, Xxylt1, Pet100, Sbf1, Sema3f, Cpe,
Derl3, Samtor, Csnk2b, Ttc39c, Chst7, Elac2, Rab43, Evc, Mis12, Penk, Rasl10b, Pik3r3, Nr2e3, Snx24, Ulk3, Mapk7, Atp8a1, Arl1, Dennd1a, Mettl27, Bcl6, Rsph1, Ndufaf8, Kpnb1, Ubqln1,
Nsun3, Tmem222, Nav2, Nek7, Hddc3, Stard13, Syt11, Mocs2, Hps1, Zfp687, Cfdp1, Abraxas2, Parp9, Nomo1, Sars1, Fbxl12, Cflar, Bag2, Macf1, Edem1, Aimp1, S100a8, Mettl15, Yif1a, Mrps18c,
Tcte2, Brat1, Fbxl3, Gata2, Sdad1, Ccl12, Vma21, Kdm7a, Marchf4, Kdm3b, Srsf10, Eif4enif1, Lrrtm2, Cdk2, Sash3, Nptx2, Zfp628, Limch1, Itpripl2, Tent5b, Mcat, Dag1, Hmox2, Ccdc82, Inha,
Arhgap44, H2ac6, Fgfr1, B4galt3, Cabyr, Hnrnpd, Jph2, Mbnl1, Pawr, Atp6v1g1, Lama4, Rnf10, Ifih1, Ero1a, Nectin3, P3h1, Asap1, Arfip2, Slc35h1, Cotl1, Dgkd, Orc4, Mns1, Mesd, Psmd5,
Star, Cstf2t, Aifm1, Stat6, Sec16a, Usp15, Bbof1, Ltbr, Hcfc1, Ninl, Slc25a22, Gnb1l, Wdr74, Phtf1, Ak1, Edc3, Rap1gap, Zdhhc24, Mn1, Nt5c1a, B3galt4, Tdrd12, Nudt16l1, Cdiptos, Mpnd,
Arl16, Zfp217, Mlh3, Ptn, Klf4, Trmt2b, Srd5a1, Rasl11b, Ccdc51, Dip2a, Tatdn1, Ncoa2, Man1a2, Ticrr, B3galnt1, Frs3, Tle4, Rab11fip2, Adsl, Micos13, Trappc8, Slc35d1, Rpl39l, Akt1s1, Dusp6,
Bend6, Zfand5, Tial1, Cnih1, Lzts2, Idh3a, Rpp25l, Cyb561d1, Abhd14b, Ccdc102a, Hyal1, Foxp4, Tbk1, Taf1b, Alg3, Islr2, Map3k3, Tcf19, Idh2, Plxna2, Pld5, Kif15, Ndufs4, Fmr1, Abi2,
Aip, Hpcal4, Abca8a, Mapkapk3, Rhof, Mrpl23, Mcoln1, Uba1, Psd4, Rock2, Tmem109, Tada2b, Tmem135, Zfp622, Ift70a2, Pld1, Ddi2, Rigi, Pxdn, Trim65, Uvssa, Cep104, Vps37a, Smad1, Hacd1,
Ezh2, Cntln, Fkbp1b, Kdm3a, Zfp597, Cfap263, Grip2, B3gnt3, Alg12, Tsg101, Pitpna, Slc25a29, Lsm14a, Sox6, Mtpn, Rasgrp3, Elk3, Zfp958, Ascc2, Tcim, Nmral1, Gm8281, Mpzl3, Asrgl1, Lypd1,
Adgrl4, Susd4, Mex3a, Wdr45, Plaur, Palm, Cracr2a, Anapc15, Emc8, Gm26620, Abcd3, Ubxn6, Zfp101, Klf5, Rhobtb2, Zmym3, Tube1, Srbd1, Nemf, Cenpx, Tet3, Pdk2, Mrpl27, Gnpat, Aoah,
Washc2, Mvb12b, Gm10719, Cuedc2, Tmem150a, Vps45, Selenoh, Luzp1, 1700064H15Rik, Slc11a2, B4galnt3, Znfx1, Ca7, Nif3l1, Uqcrh, Large1, Mpped1, Add3, Fhl2, St6galnac2, Pkn2, Zfp668, Patl1, Tubb5, Slc35b1,
Slc10a3, Pank2, Tent5d, Kctd20, Nrxn2, Ccdc157, Trim37, Gh, Lama5, Acap3, Mrps33, Kat6b, Yrdc, Acbd6, Tmem140, Izumo4, Mta2, Gm27029, Chtop, Lias, Tnfrsf9, Tcaim, Slco5a1, Ddhd2, Zfp386,
Zdhhc23, Sqstm1, Usp43, Mertk, Gprasp1, Klf10, Thoc3, Tex19.1, Dmxl2, Eme2, Cul7, Mast4, Gm28051, Tmem25, Chtf8, Dcun1d3, Gm10941, Ngly1, Dnai1, Adamts3, Ccdc159, Noc2l, Plscr3, Adprh, Bsg,
Abi3bp, Pja1, Snrpn, Clic1, Lyrm2, Fam20b, Osbpl1a, Zim1, Med16, Eif4g2, Rragc, Atf5, Card9, Psma4, Gng5, Pole2, Ephx1, Zfp949, Zfp2, Copb2, Plagl2, Dpysl3, Rad54b, Hrob, Mast1,
Hk3, Nedd4, Ppp1r9a, Nae1, Filip1, Zfp3, Boll, Lin54, Rbm28, Ensa, Dapk2, Arid5b, Ift38, Mrpl46, Tpcn1, Diaph3, Fosb, Map3k7cl, Sgsm2, Mmachc, Tamm41, Vangl1, Fktn, Amdhd2, Ncapd2,
Cenpi, Atp13a1, Pi15, Hmg20a, Pou2af3, Akr7a5, Mex3c, Ppp1r16b, Gripap1, Dram1, Mlx, Ruvbl2, Dtx3, Smc2, Ubap2, Serpina3n, Chek2, Fam91a1, Bdnf, Bicd1, Gcnt1, Hace1, Uvrag, Sdk2, Lrrc15,
Naa12, Ralgps2, Mpi, Tex22, Mrpl21, Traf3, Prdm10, Jmjd4, Thada, Mtr, Slc9a8, Adgrb3, Carns1, Usp30, Gm12258, Casp9, Nphp3, Phrf1, Phb2, Cbarp, Tmem38a, Rnf185, Utp11, Ypel1, Klf9,
Morc2a, Rnf130, Tbc1d2, Klhl30, Gm10382, Agrn, Kbtbd3, Ift52, Fbxw10, Itga1, Dusp18, Spon1, Tns3, Rapgefl1, Rpl13, Cpz, Gmfg, Smg8, Ripor1, Cyfip1, Eif3b, Ces2g, Trmt61a, Cdipt, Sdf2l1,
Tmc8, Rad50, Ralgapa2, Mlycd, Abtb2, Mro, 1700020L13Rik, Lrp4, Ptp4a1, Hyou1, Shank3, Nid1, Vamp2, Glb1, Zfp472, Igsf9b, Mrpl53, Abhd2, D430041D05Rik, Hspbap1, Olfm1, Ddx60, Mlph, Gja3, Mgat5,
Apc, Slc30a1, Noa1, Sumo3, Bckdha, Tmem129, Ncoa4, Kifbp, Adamts20, Exoc8, Aqr, Stk10, Slc16a1, Srp19, Calcoco2, Srsf9, Trim30d, Yy1, Laptm5, Lime1, Klhl41, Junb, Nsrp1, Dhx37, Cdc25c,
Casq2, Ecrg4, Fap, Mpped2, Thra, Wdr5b, Sc5d, Creb3l1, Gucy1b1, Prdm6, Cmtm1, Gm37240, Ephb4, Mrpl30, Vav3, Txndc17, Mapk3, Cep63, Nav3, Spsb1, Rab18, Fam167a, Taf11, Cd207, Galnt2,
Zfp61, Lsm11, Pigyl, Wfs1, Dok7, Rasgef1b, Ip6k1, Sepsecs, Trim45, Eif5, Gnb2, Sertad2, Slc38a9, Stt3a, Osmr, Cipc, Lamp2, Ciao3, Otud6b, Mef2c, Plek, Cdc25a, Hecw2, Hif1a, Cilk1,
Rpl14, Gins1, Plekhh3, Mcfd2, Ccne2, Smim20, Cfap77, Rnf2, Mcf2l, Yju2b, Mrps22, Asb7, Plod2, Maea, Stard3, Ccdc6, Gimap1, Kitl, Impdh1, Pcnx2, Tigd2, Ccdc183, Npcd, Krcc1, Pierce2,
Lrrc41, Hnrnpf, Epc2, Kcnab2, Nkapd1, Asb13, Cirsr, Nucb1, Cry2, Bax, Shkbp1, Slc35a1, R3hdm2, Cnbd2, Sf3b1, Atp5pd, Ccna1, Ap3s2, Ptpn11, Sugp2, Snai2, Ppp1r8, Riiad1, Poldip2, Nbeal1,
Slc25a39, Fabp5, Hmcn2, Sh3pxd2a, Plgrkt, Ggta1, Prkaca, Tnpo2, E2f6, Rheb, Pitx2, Vti1a, Rapgef6, Hspa8, Slc39a14, Tpcn2, Serping1, Zfas1, Plekhg6, Tor1aip2, Dynlrb2, Grtp1, Kcmf1, Ccdc17, Zfp558,
Copg2, Jade1, Lonrf2, Tmem141, Ptprg, Dhx32, Helz, Krtap28-13, Lrp11, Ehd3, Dip2c, Fam3a, Elovl5, Arhgef28, Snrpa, Phf2, Tmeff2, Tex261, Tusc1, Ctsa, Nol4, Gm10720, Rpl17, Gapdh, Chd1,
Ddx10, Bmp1, Myo1d, Tmem223, Cdv3, Map2, Picalm, Ggt7, Ktn1, Mex3d, Man2b2, Perp, Tor4a, Spcs2, Fam90a1b, Tctn3, Hoga1, Plxnb1, Cfap53, Cdk8, Hoxc5, Pigz, Bmp2, Rps17, Tceanc2,
Ppp1r13l, Pola2, Atp13a2, Aim2, Rhoc, Mx2, Rhoq, Sgsm3, Moap1, Miip, Myom2, Spcs1, Hmbs, Gm14548, Nedd9, Ripk3, Smarcad1, Alkbh4, Lratd1, Casp8ap2, Fabp4, Cks1b, Klhl40, Btg3, Ccng2,
Drc4, Rassf1, Myl4, Inpp5b, Pigc, Acvr2b, Epb41l1, Dlat, Srrm1, Fis1, Arnt, Aldob, Gm5431, Hspa1b, Cebpe, Arhgap18, Apmap, Fryl, Pllp, Vsig10, BC106179, Tbc1d20, Pycr2, Gm43552, Rab8a,
Kcnq4, Inpp5a, Tgfbr3, Cmklr1, Oxsm, Pex11g, Ldb1, Stx6, Camk2d, Csrp3, Washc5, Bscl2, Tagap, Ift140, Sft2d2, Ccnl1, Colgalt2, Sf3b3, Taf6l, Klhdc10, Rpl35a, Adprs, Slc38a7, St7l, Mb,
Rwdd2a, Acadm, Cxxc5, Pcbp4, Klhl26, Ripk4, Med26, Pex1, Tradd, Prkci, Dux, Mios, Reep3, Anapc2, Ubl4a, Zfp275, Ctbp1, Wbp4, Xtbd1, Wwp1, Dcph1, Cd200r1, Efemp2, Fuom, Shisal2a,
Dnajc10, Ercc6l, Gm6658, Mrpl28, Hs3st1, Tmem216, Dot1l, Mapk1ip1, Zbtb4, Cirbp, Bub1, Tprkb, Hoxa11, Rplp2, Coq2, Ankrd46, Rock1, Dennd5b, Cntrl, Zfx, Champ1, Vps29, Cd164, Thbd, 1700069L16Rik,
Whr1, Lrr1, Mettl26, Micall1, Zfp708, Fzd7, Leprotl1, Galnt11, Pcolce, Nip7, Gm28539, Prepl, Csde1, Top2a, Cacnb1, Gm20518, Sfxn3, Setdb2, Fam180a, Gpalpp1, H2az2, Phlda1, D17H6S53E, Cyp2r1, Dym,
Wscd1, Zfyve26, Fcho2, Gm973, Fimp1, Lamtor3, Pimreg, Fbln2, Pxk, Sbsn, Dtx3l, Dus2, Ripk1, Nrip3, Rap1gds1, Pex7, Lgals3, Eeig2, Myo18b, Ifitm3, Cstb, Zfp771, Atp2b1, Cplx3, Sap30,
Fgf5, Zfp13, Inca1, 1500011B03Rik, Acer3, Tubgcp3, Pcx, Ift122, Angpt1, Zfyve28, Mkrn2, Zbtb5, Crebrf, Ddx25, Saraf, Hbs1l, Anp32e, Zmiz1, Bhlhe41, Ier2, Psme2, Cnot11, Cobll1, Bid, Ppp2r5d,
Gm2381, Scrib, Ebpl, Nr1h4, Nek8, Hdac5, Aacs, Ubxn4, Nipal2, Sem1, Smarcb1, Rpusd4, Pgrmc2, Phf5a, Tspyl1, Rps19bp1, Nub1, Ninj2, Sec24d, Srsf11, Tmem41a, Cdca2, Alms1, Dhx34, Muc3a,
Trmt10a, Ldaf1, Psmc2, Fem1c, Lyrm1, Cenpo, Hes1, Tmem218, Adh5, Tmem144, Gli3, Atp5mc3, Wipi1, Kdm8, Rsad1, Ctdsp2, Poc1b, Arl11, Evi2a, Mrpl19, Misp3, Gaa, Creb3, Hivep3, Synm,
Traf4, Man2c1, Epb41l2, Dnajb5, Xylt2, Carmil1, Vps4b, Ncstn, Lamc2, Amacr, Setx, Acrbp, Zbtb18, Cux2, Smim40, Acat1, Ift20, Traj30, Man1c1, Pan2, Rbak, Rsph10b, Dock3, Ptrhd1, Nubp2,
Svbp, Zfp786, Slc35a2, Syde2, Vamp3, Psma5, 2010315B03Rik, Tubb6, Tcta, Hap1, Snn, Msl1, Procr, Zfp846, Tbcel, Pabir2, Gart, Fam72a, Gpr63, Cables2, Cpsf7, Golga1, Eaf1, Nfkb1, Stat5b,
Ankrd13b, A430033K04Rik, Rad52, Mbtps1, Psmd13, Tomt, Rps16, Crip2, Rfx5, Vamp4, Serpine2, H2ac22, Syngr1, Ntsr1, Slc2a13, Pcnx1, Atg3, Abcc9, Uba2, Ube2d3, Myl2, Phb1, Exosc10, Znrf3, Map4k2,
Dsp, Zfp28, Cpt1a, Chmp7, Zfp960, Nr4a1, Atp5me, Bcl2l13, Mapkap1, Rfwd3, Vac14, Klhl34, Ckap2, Ppp1r21, Bckdk, Aspa, Tnik, Nmnat2, Nr6a1, Trbj2-7, Trim72, Cracdl, Rpl6, Fancf, Sgcb,
Jak2, Ercc3, Zfp54, Col4a4, Mterf3, Smc6, Dpysl2, Tmem184b, Prps1, Zfp457, Apool, Cd47, Rhbdl3, Creld2, Myl1, Ndufa7, Peli3, Foxd2, Zkscan17, Nbl1, H2-Ab1, Hs1bp3, Nynrin, Tsnax, Depdc1a,
Zfp345, Taf9, Hk2, Cyp1a1, Get4, Tsga10, Pak1, Tmem126b, Kctd6, Faxc, Prkdc, Slc8b1, B9d1, Trnp1, Bpnt1, Ptp4a2, Srp68, Pja2, Polr1b, 2210418O10Rik, Tgfb2, Metap2, Idi1, Arglu1, Cndp2

Transcription factor: Gtf2b (general transcription factor IIB)
